Relations of Homo sapiens ZSCAN22 in curated interaction databases, through Pathway Commons

ZSCAN22 interacts with ARHGAP24 (BioGRID) [PMID 36168627]; BYSL (IntAct/BioGRID) [PMID 32296183]; CDR2L (IntAct/BioGRID) [PMID 32296183]; DMWD (IntAct) [PMID 32814053]; DR1 (IntAct) [PMID 32814053]; DVL3 (IntAct/BioGRID) [PMID 32296183]; GFAP (IntAct) [PMID 32814053]; GTF2B (IntAct) [PMID 32814053]; GTF3C3 (IntAct) [PMID 32814053]; KCTD19 (IntAct/BioGRID) [PMID 32296183]; LMNA (IntAct) [PMID 32814053]; NDUFV2 (IntAct) [PMID 32814053]; NEXN (IntAct/BioGRID) [PMID 32296183]; PGBD1 (IntAct/BioGRID) [PMID 25416956, 25910212, 31515488]; PRPF31 (IntAct/BioGRID) [PMID 32296183]; SCAND1 (IntAct/BioGRID) [PMID 28514442, 32296183, 33961781]; SERTAD2 (IntAct/BioGRID) [PMID 32296183]; SPRED1 (IntAct) [PMID 32814053]; TLK1 (IntAct/BioGRID) [PMID 32296183]; ZGPAT (IntAct/BioGRID) [PMID 32296183]; ZKSCAN4 (IntAct/BioGRID) [PMID 26871637]; ZKSCAN7 (IntAct/BioGRID) [PMID 32296183]; ZNF174 (IntAct/BioGRID) [PMID 32296183]; ZNF24 (IntAct/BioGRID) [PMID 32296183]; ZNF263 (IntAct/BioGRID) [PMID 32296183].
ZSCAN22 interacts with ZNF397 (IntAct/BioGRID) [PMID 32296183]; ZNF444 (IntAct/BioGRID) [PMID 32296183]; ZNF446 (IntAct/BioGRID) [PMID 25416956, 31515488, 32296183]; ZNF449 (IntAct/BioGRID) [PMID 32296183]; ZNF483 (IntAct/BioGRID) [PMID 25416956, 32814053]; ZNF496 (IntAct/BioGRID) [PMID 25416956, 31515488, 32296183]; ZSCAN1 (IntAct/BioGRID) [PMID 32296183]; ZSCAN16 (IntAct/BioGRID) [PMID 32296183]; ZSCAN18 (IntAct/BioGRID) [PMID 32296183]; ZSCAN20 (IntAct/BioGRID) [PMID 26186194, 28514442, 33961781]; ZSCAN21 (IntAct/BioGRID) [PMID 32296183]; ZSCAN23 (IntAct/BioGRID) [PMID 32296183]; ZSCAN25 (IntAct/BioGRID) [PMID 32296183]; ZSCAN32 (IntAct/BioGRID) [PMID 25416956, 26186194, 28514442, 31515488, 32296183, 33961781]; ZSCAN9 (IntAct/BioGRID) [PMID 32296183].